Phenotype: resistance to chemicals: decreased (potassium(1+))
Species: Candida albicans SC5314
Database: Candida Genome Database phenotype annotations
Parent terms: is a resistance to chemicals: decreased

Genes whose perturbation gives this phenotype (1):
- CNH1 (Cnh1p): null, homozygous diploid, classical genetics, low pH PMID:17660424
